# congenital myasthenic syndrome 9

Organism: Homo sapiens
Source: Rat Genome Database disease ontology annotations
Evidence codes: IAGP association of genotype and phenotype; ISS sequence or structural similarity

A congenital myasthenic syndrome characterized by autosomal recessive inheritance of defects in postsynaptic neuromuscular junctions, reduced miniature endplate potential amplitude, proximal muscle weakness and episodic respiratory insufficiency that has material basis in homozygous or compound heterozygous mutation in the MUSK gene on chromosome 9q31.

Genes annotated directly (1):
- MUSK (muscle associated receptor tyrosine kinase): IAGP from ClinVar; IAGP from OMIM; IAGP from ClinVar PMID:15184594; 13 more

Identifier: DOID:0110670
Synonyms: CMS9; congenital myasthenic syndrome 9, associated with acetylcholine receptor deficiency
Parent terms: is a autosomal recessive disease; is a congenital myasthenic syndrome
